Organism: Homo sapiens
Source: Alliance of Genome Resources disease annotations
Evidence codes: IAGP association of genotype and phenotype

Associated genes (1):
- CHEK2 (checkpoint kinase 2): implicated, IAGP

Disease: Li-Fraumeni syndrome 2
A Li-Fraumeni syndrome that has material basis in heterozygous mutation in the CHEK2 gene on chromosome 22q12.1.
Identifier: DOID:0111504
Synonyms: cancer predisposition syndrome, CHEK2-related; LFS2; TPDS4; tumor predisposition syndrome 4; tumor predisposition syndrome 4, breast/prostate/colorectal
Parent terms: is a Li-Fraumeni syndrome; is a Tumor Predisposition Syndrome
